Curated Gene Ontology annotations of one organism
Evidence codes: ISS sequence or structural similarity

mitochondrial inner membrane (cellular component, GO:0005743)
- MT-CYB (Cytochrome b): located in, ISS

Organism: Pitta sordida
